# positive regulation of lipid storage

Organism: Canis lupus familiaris
Source: Gene Ontology annotations
Aspect: biological process
Evidence codes: IEA electronic annotation

Any process that increases the rate, frequency or extent of lipid storage. Lipid storage is the accumulation and maintenance in cells or tissues of lipids, compounds soluble in organic solvents but insoluble or sparingly soluble in aqueous solvents. Lipid reserves can be accumulated during early developmental stages for mobilization and utilization at later stages of development.

Genes annotated directly: involved in, IEA (6):
- ACACB (acetyl-CoA carboxylase beta)
- A0A8I3NKA3
- IKBKE (inhibitor of nuclear factor kappa B kinase subunit epsilon)
- APOB (apolipoprotein B)
- HILPDA (hypoxia inducible lipid droplet associated)
- C3 (complement C3)

Further genes annotated to more specific terms (8):
APOC4, CD36, EHD1, MSR1, PLIN2, PLIN3, PLIN5, SREBF2

Identifier: GO:0010884
Parent terms: is a regulation of lipid storage; is a positive regulation of cellular process; is a positive regulation of lipid localization
Regulates: positively regulates lipid storage
Child terms with annotated genes: positive regulation of cholesterol storage (5); positive regulation of triglyceride storage (4)
